microRNA set: positive regulation of intestinal lipid absorption (GO:1904731)
Species: Homo sapiens
Database: miEAA, GO Annotations indirect mature

microRNAs (5):
hsa-miR-193a-3p hsa-miR-23b-3p hsa-miR-181a-5p hsa-miR-193b-3p hsa-miR-181c-5p
